LN428
Homo sapiens, Harmonizome dataset CCLE Cell Line Gene Expression Profiles

Human glioblastoma cell line. (BRENDA Tissue and Enzyme Source Ontology, BTO_0002216)

Set type: cell line
Association: gene-cell line associations by differential expression of gene across cell lines
Measurement: gene expression by microarray

High expression (615):
FOXR2, YJEFN3, AMH, HGFAC, ZNF865, GABRA3, CUL9, PRR34, HOXA3, LOC100506473, CEP164, CALHM3, ENDOV, TRAPPC14, VPS9D1, GIGYF1, WDR6, CYB561D2, CNPY4, COL7A1, ASMTL-AS1, RHOT2, UCN, CIITA, TMEM175,
HAPLN2, NDOR1, PIGQ, HSF4, IP6K1, PRSS53, PCSK7, MTFR1L, SLC25A35, SPRYD3, CHD4, SLC26A6, CRTC1, NAT14, SNORA64, AP5Z1, PHLDB1, NSUN6, MOGS, CHRNB2, SRSF4, ATAD3B, C1GALT1C1, WDR97, ZNF324,
ZGLP1, POU3F3, ARIH2, GLIS1, TAF12, TPSD1, SYNGAP1, PCNX2, INPP5E, MBLAC1, D2HGDH, GPATCH3, PEX6, OXSR1, USP19, LAMB2, SPIN3, SCAP, PPP1R12C, TMEM190, BEGAIN, PIGG, HDAC10, SNAPC4, RBM6,
MAP3K10, PILRB, HOXA-AS2, ST6GALNAC6, FAM20C, MRPS9, GRM4, TFB2M, TMED1, MAMDC4, MIDN, HOXA2, LOC100134368, INTS1, NPFFR1, NLGN2, DPAGT1, ZNF226, LCNL1, CACNA1A, HTR1A, MED19, RP9P, M6PR, AMIGO3,
HMCN2, UBE4A, TOR1B, OR51I1, SLC12A9, TLE4, URGCP, HYAL2, MZF1, WDR25, ANKRD30BL, AA06, PCDHGB5, ERVK13-1, DDX56, GABBR1, TMEM43, RRAGB, DSCR10, IL38, LIPG, SETD1A, SIPA1L2, ELMOD3, TSNAXIP1,
LOC145694, FBXW5, KCNIP3, PIDD1, EIF4G1, SLC38A3, NLRX1, BRD9, HRC, DDX3Y, BRICD5, POLR2J, NXNL1, ANKS3, LPCAT3, ZDHHC4, BACE1, E4F1, STIMATE, VWA7, RHPN1, RNF151, LHB, NPRL2, TSSK3,
CSNK1G2, PTPRK, MPV17, SPRY3, H1-7, PSD, TMEM138, PERM1, PRRC2A, LOC388692, SLC9A6, MBD3, TPI1, ZNF446, LOC339807, SPINT3, UCP3, SENP3, ACIN1, ZNF444, AVP, CLASRP, BPIFA3, SSC5D, PCDHA10,
ROM1, BRAT1, COPS7A, ASPG, LOC729164, SKIC2, ASB6, MIR1-1HG, C1orf35, PMPCB, APBB3, SRRT, CNIH2, CYP11B2, GAL3ST2, SPEF1, PDILT, HOXA5, FLJ40288, TRIM54, TRBV7-8, STUB1, TTYH3, LOC283335, ZNF76,
MBOAT7, LINC00685, IGHV1-46, LRRC43, GPAA1, WDR83OS, GHRLOS, MAPK8IP3, MIR3682, PLXDC1, LOC100507480, CDKN2A-AS1, DMWD, FBXW9, IFT46, GRK1, PNMA3, GUSB, CC2D1B, NOS2, ZNF385D, IGLV1-40, B4GALT2, ARVCF, MAP3K4,
SEPTIN12, KLKB1, SIX5, DENND2B, SETD1B, MIGA2, SLC41A3, IQCN, IGFALS, CLCNKB, DUOXA2, YKT6, SEMA6C, BTNL3, MICALL2, SUPT5H, LOC100130987, POMGNT2, STX10, PNPLA6, RPL13A, GPR68, KIAA0319L, NACC1, GLI3,
ZSWIM8, GPR45, STAC2, PCNX3, LOC340107, PIEZO1, KRT78, PHF24, LOC442028, PIK3R4, HOXB1, PSKH2, SIGLEC8, P3H4, RBBP8NL, UBQLN2, CELA1, MYL10, CLCN7, INTS15, MCAM, GJC2, LRRC3, RTEL1-TNFRSF6B, SSTR3,
IGF2R, CDK9, OGFR, LOC255654, MIRLET7BHG, PRR22, UQCC4, PLEKHN1, HOXD10, CCKAR, DYNLL1, TRARG1, ZFTRAF1, DOCK3, NKPD1, GARIN1A, ATF6B, SPPL2C, IL34, ARMC5, NECTIN3-AS1, KHDC3L, ALKBH4, APMAP, CSNK1D,
HSPA12B, GABRQ, DRC4, CLEC1A, ERMARD, CLDN15, MEGF8, SPEG, SLC25A34, ATAD3C, ZNF513, ALPK2, SAMD11, KRT3, SLC61A1, HEG1, TMEM151A, ACADVL, FAM24A, TMEM222, SKAP2, SLC9A8, DNAJC17, SLC16A2, MT1F,
IGHV3-9, FITM1, ZNF587, ARFGAP1, LOC100133039, LAMTOR4, DAG1, IGLV4-3, CFAP410, POMT2, IFI30, CEND1, SLC22A31, TMEM115, NYX, LOC100505835, DHX30, BABAM1, WDR46, CRCP, FAM50A, COL20A1, POLN, MROH6, GPS2,
STK11IP, EMC3, ZNF335, CYTH2, C2CD4B, C20orf144, EBLN2, IGLV3-10, IARS2, ZNF32, NRBP1, CCDC60, MAN1B1, ADAMTS16, ATP13A5, IL13RA2, ABHD16B, EPN1, KAT2A, SFTPC, CYP4V2, SLC22A6, FTSJ3, CDON, WDR93,
UBE2DNL, KLK9, PIGO, CHTF18, SLIT2, TNPO2, PRX, USH1G, LOC100129550, ING4, STK11, IL5, GIT1, SSBP4, TPRA1, SFXN5, PPP1R35, PIK3R2, HYOU1, ATRAID, SLC75A1, ZZEF1, ZNRF4, HTR7, MRPL55,
BRME1, BBX, GMEB1, UVSSA, TNRC18, HPD, TMEM187, OPN4, KRT79, CDK10, HES7, CYP2A7, CRYBB2, B3GNT6, MLYCD, DOLPP1, CPNE6, LSG1, SRL, PRLH, PWWP2B, CDRT15L2, POU3F2, PPP1R8, KCNQ1DN,
TSPAN10, ERCC3, OR52D1, TCAP, PKD1, LINC02878, PTGER1, TSC2, PTCH2, DTX2P1-UPK3BP1-PMS2P11, DPP7, RAMP1, NFAM1, FOXP3, MMD2, PLA2G4F, GGT7, DALRD3, KANK4, ANKIB1, TPSAB1, HOXA4, TSSK6, HK3, FASTKD4,
GNRH2, POFUT2, DRD4, FAM99B, PITX3, CD40LG, TEKTL1, TMEM105, CIMAP1A, LGI4, FBLN1, PPIC, EN1, SUN2, SCUBE1, CSHL1, PI16, NDUFA1, GLB1, SLC6A17, LOC646268, AMHR2, GSG1L, STEAP3, KCNE4,
PLPP1, SPACDR, BCAN, SSR2, PTPRJ, ATP6AP2, LINC00028, MAN2B1, GNAT1, TRIM56, MRPL28, FSCN2, TNFRSF1A, GOLGA3, SPPL2B, TGFB2, BDKRB2, KCNK4, UCK1, DNHD1, CCDC9, REC114, PPP1R3F, C20orf181, GRIN1,
CTDNEP1, AMZ1, EOLA2, PHETA1, NPPA, ELOF1, ADAM20, ENTR1, TTC31, FRMD7, SPCS1, ROS1, PLCZ1, MGC45800, LINC00317, HOTAIR, SLC25A47, ZNF500, TLCD3B, SLC6A8, NKX2-5, IL17C, ZNF384, TENM1, BCAP31,
ZNF707, IPPK, SPACA7, PSPN, PLEKHA4, GPHB5, GPR173, KIFC3, ECE1, HIP1R, HDGFL2, ZNF584, HOXA6, LTB4R, PROZ, TP53TG5, SHH, OR7C2, TCEA2, TRAPPC12, PSMD10, PDCD1, STK36, CTSF, CCL21,
ZNF211, KMT2E, GIPR, TMEM129, SLC22A7, RNF216, EPHB4, P3H2, CCNYL2, CES1P1, SLC2A6, CIMAP1D, LAGE3, NUDC, CELF3, PLOD3, HOTAIRM1, TEX13B, APOA4, CPA5, ATR, SIRT7, MPIG6B, HMGA1P4, FAM110D,
MAP3K6, CASKIN2, NEURL4, AGA, ATP6AP1, VCP, IFT172, KIAA1614, COL11A2, MYL7, KIFC2, CLEC7A, KCNQ1OT1, SPIRE2, GPR162, PIGS, CLCN6, C9orf163, CCNP, ZNF497, ADAMTS13, MSANTD1, ICAM5, GPR15, CABP4,
KCNAB3, SCRT1, PPM1G, SMPD1, ZNF358, LOC100506557, CHRNA4, FKRP, RTEL1, EVC, CDH22, LOC100507353, CPSF4, UGGT1, MUC15

Low expression (387):
ATP6V1B2, NUP58, ZNF417, TATDN3, RNF32, ARPP21, ZBTB14, LIN52, TIGD1, MCPH1, FAF1, SENP1, PITPNC1, CBR4, PDP2, ATG16L1, ZNF706, LOC100129620, COG3, GIGYF2, CNOT6L, CDC14C, ATF7, NAA30, OSGIN2,
KLHL12, EBAG9, C1orf50, VPS37A, TCF24, FLG, SHISA3, MINDY2, MIR646HG, CSNK2A2, PTPN9, SF3A2, C22orf39, OTUD6B, TMEM68, ZNF541, CNOT3, HSDL1, ANAPC10, ARIH1, TERF2, RBM12B, ZFP1, RFC1, SNAPC3,
SHCBP1L, NUP50, SNAPC5, LYPLA1, DHCR24, MED4, RAB11FIP1, PPIL3, EIF4E2, NOCT, CCDC6, DDX43, WDR33, ZNF281, EIF3J, CYP2R1, NUDCD1, ENOPH1, KCNG3, ANKRD46, GPR171, AZIN1, LOC100507291, STAU2, IQGAP2,
KRT12, SRFBP1, SSR3, GPATCH2L, PMAIP1, RUNDC1, CTAGE1, UBE2W, PDS5A, IPO11, RBL2, SECISBP2L, RASGEF1A, MIF, SLCO1A2, HELQ, CATSPERT, FIP1L1, VPS13B, OR2B2, LOC100506236, PPBP, ZNF552, UBE2D2, CDKN2C,
RNF19A, USP38, RNF2, METTL21EP, MTFR1, IREB2, NCKAP5, GUF1, UBE2K, FBXL3, UBE2L3, PYHIN1, SPINK2, BAG4, KBTBD6, CNKSR2, METTL4, TMEM70, SNAP29, CDK8, OGN, AKR1D1, AP3M2, ARGLU1-DT, TERB2,
SYCP3, LOC100507140, PEX2, RAB11A, ZNF561, RTCB, UBE2V2, DCTN5, CD200R1, TUBGCP3, PAPOLA, SPAM1, RXFP2, MAMSTR, GORASP2, TMEM213, IL22RA2, LOC100289230, KDM1B, CETN3, KICS2, MAP3K19, LINC00901, CYB5B, PSME3,
CELF6, LRRC20, CNOT4, PROSER1, STX5, ASB14, CYLC1, TRAV23DV6, PUS10, AGFG1, YTHDF3, MRPS18C, ING2, TPBG, CYP3A5, DMRTC2, TRIP4, HIRA, CDKAL1, C4orf46, ATPAF2, RP1, C5orf22, PTPN11, CFAP418,
GRSF1, N4BP2, PSMF1, NAF1, ADAMTS17, CALHM4, EIF1AD, PCBD2, C1orf74, C11orf87, LCMT1, NDUFAF6, RABIF, ASIC5, C2orf69, ARMC1, EMC2, GNG8, MRPL45, PGM2, GNA13, CDKL1, LOC389906, LRRC28, VPS33A,
VSIG1, RAB39A, WWP1, MARCHF7, LAMTOR3, AXDND1, PRR12, UQCC1, PEX26, DBT, CDC73, ADGRF4, C2CD3, KRAS, SRP72, IPO5, HSCB, OR5K1, CYP2C9, HORMAD1, LRRC31, NRG4, KRTAP4-9, TAT, SLC13A1,
CDKN2AIP, ZNF644, RAB33B, SPTY2D1, ARFGEF1, PTP4A1, ZNF385A, TRMT10A, PLEKHF2, POLH, CCDC124, SRRD, TSBP1, COX18, UQCRB, BECN1, LOC284578, LIAS, LRRC10B, MTERF3, OR7D2, COPS2, ATP6V1C1, ZNF267, FCF1,
BLOC1S1, NAA16, HOOK3, STKLD1, UTP25, CDC42SE2, LOC100507250, MYO1F, NBN, TSN, PHF12, CRB1, DCLRE1B, MRPL57, ARHGEF5, MRPL1, MAPK1, SPTSSA, ZFYVE21, SPRING1, C17orf100, RPS6KC1, NMT1, MS4A6A, LINC00473,
LYLDT1, AP1AR, ELP3, SLC35D4, TNKS2, NSD3, ABCA8, HNRNPC, PLAGL2, THAP1, PPCDC, SACS-AS1, PPP1R3B, CDC42, VAMP4, SPTSSB, MRPL2, PLPPR1, GPR180, TRMT2B, SLC4A4, LIN54, LOC729506, NSL1, RAD54B,
LRRC70, CTDSPL2, KRTAP4-4, PITPNB, USO1, FANCF, COA3, ZKSCAN8, LMOD3, CEP120, NCOA2, OR5V1, BACH1, ANGPT2, VAC14, ALG5, FAHD2A, ATP6V1E2, CEP44, LNX2, MIR4453HG, AHCYL2, BPGM, SP1, UFM1,
PRRC1, SUGT1P3, ASB7, REM2, LHCGR, SLC10A7, TRAPPC6B, LARP1, MS4A1, DRD1, PPP2R5A, PMF1, GPR82, TOB2, NUDT4, WDHD1, PLCG2, STK31, PRMT9, BCL2L13, LOC100507599, DEUP1, TRAPPC13, FARP2, DCK,
SOX6, DTL, EIF2S2, SMG7-AS1, CCDC170, PEX14, RAD51D, FRYL, SIGLEC6, SEPHS2, POC1B, TYW5, ALG12, ZSCAN32, NUMB, SMARCE1, UMODL1, LSM6, LOC554206, RAD51, ZMYM6, INSC, LINC00309, DDX17, MTCH2,
AP3M1, ASB12, POLD3, KCTD13, TGDS, RGS1, ANKRD49, TRIM23, BTBD10, ZNF143, POP1, TMPO
